LINC00483 (ANKRD40 C-terminal like)
Homo sapiens, LncTarD

Positively regulated targets (1):
- SPAG9 (sperm associated antigen 9): Gastric cancer, ceRNA(miR-30a-3p), cell proliferation(+);apoptosis process(-);MAPK signaling pathway(+); PMID 29761936
